microRNA set: GGAUAUG
Species: Mus musculus
Database: miEAA, miRBase Seed family mature

microRNAs (1):
- mmu-miR-3535
